# peripheral nervous system neoplasm

Organism: Rattus norvegicus
Source: Alliance of Genome Resources disease annotations
Evidence codes: IEA electronic annotation

A nervous system cancer that is located in the peripheral nervous system.

Associated genes (3):
- Met (MET proto-oncogene, receptor tyrosine kinase): marker via orthology, IEA based on MET (Hsa)
- Pten (phosphatase and tensin homolog): implicated via orthology, IEA based on PTEN (Hsa)
- Hgf (hepatocyte growth factor): marker via orthology, IEA based on HGF (Hsa)

Further genes annotated to more specific terms (65):
- Cyp2e1 (cytochrome P450, family 2, subfamily e, polypeptide 1)
- Snrpel1 (small nuclear ribonucleoprotein polypeptide E like 1)
- Mxi1 (MAX interactor 1, dimerization protein)
- Bdnf (brain-derived neurotrophic factor)
- Igf1 (insulin-like growth factor 1)
- Cdkn2a (cyclin-dependent kinase inhibitor 2A)
- Snca (synuclein alpha)
- Nme2-ps1 (NME/NM23 nucleoside diphosphate kinase 2, pseudogene 1)
- Lats2 (large tumor suppressor kinase 2)
- Artn (artemin)
- Pecam1 (platelet and endothelial cell adhesion molecule 1)
- Lztr1 (leucine zipper like post translational regulator 1)
- Gdnf (glial cell derived neurotrophic factor)
- Fgfr1 (Fibroblast growth factor receptor 1)
- Nf2 (NF2, moesin-ezrin-radixin like (MERLIN) tumor suppressor)
- Cd55 (CD55 molecule (Cromer blood group))
- Pramex1 (PRAME like, X-linked 1)
- Cdkn2b (cyclin-dependent kinase inhibitor 2B)
- Nkain2 (sodium/potassium transporting ATPase interacting 2)
- Cav1 (caveolin 1)
- Hif1a (hypoxia inducible factor 1 subunit alpha)
- Coq6 (coenzyme Q6 monooxygenase)
- Mycn (MYCN proto-oncogene, bHLH transcription factor)
- Arid1b (AT-rich interaction domain 1B)
- Arid1a (AT-rich interaction domain 1A)
- Serpine1 (serpin family E member 1)
- Nsd1 (nuclear receptor binding SET domain protein 1)
- Alk (ALK receptor tyrosine kinase)
- Kit (KIT proto-oncogene receptor tyrosine kinase)
- Llgl2 (LLGL scribble cell polarity complex component 2)
- Gas7 (growth arrest specific 7)
- Scnn1a (sodium channel epithelial 1 subunit alpha)
- Alox5ap (arachidonate 5-lipoxygenase activating protein)
- Chaf1a (chromatin assembly factor 1 subunit A)
- Ltk (leukocyte receptor tyrosine kinase)
- Nf1 (neurofibromin 1)
- Phox2b (paired-like homeobox 2b)
- Kif1b (kinesin family member 1B)
- Nme1 (NME/NM23 nucleoside diphosphate kinase 1)
- Lin28b (lin-28 RNA binding posttranscriptional regulator B)
- Smarcb1 (SWI/SNF related BAF chromatin remodeling complex subunit B1)
- Vegfa (vascular endothelial growth factor A)
- Tp53 (tumor protein p53)
- Six1 (SIX homeobox 1)
- Mycs (myc-like oncogene, s-myc protein)
- Mtfp1 (mitochondrial fission process 1)
- Alkal2 (ALK and LTK ligand 2)
- Prune1 (prune exopolyphosphatase 1)
- Ntrk1 (neurotrophic receptor tyrosine kinase 1)
- Snrpepl2 (small nuclear ribonucleoprotein polypeptide E like 2)
- Tp73 (tumor protein p73)
- Ercc2 (ERCC excision repair 2, TFIIH core complex helicase subunit)
- Pramef12 (PRAME family member 12)
- Kdm4b (lysine demethylase 4B)
- Igfbp3 (insulin-like growth factor binding protein 3)
- Igf1r (insulin-like growth factor 1 receptor)
- Alkal1 (ALK and LTK ligand 1)
- Nodal (nodal growth differentiation factor)
- Snrpe (small nuclear ribonucleoprotein polypeptide E)
- Nme2 (NME/NM23 nucleoside diphosphate kinase 2)
- Kdr (kinase insert domain receptor)
- Bglap (bone gamma-carboxyglutamate protein)
- Llgl1 (LLGL scribble cell polarity complex component 1)
- Atad5 (ATPase family, AAA domain containing 5)
- Cdkn1a (cyclin-dependent kinase inhibitor 1A)

Identifier: DOID:1192
Synonyms: neoplasm of peripheral nerve; peripheral nerve neoplasm; peripheral nerve neoplasms; Peripheral Nerve Neoplasms, Benign; Peripheral Nerve Neoplasms, Malignant; Peripheral Nerve Neoplastic Infiltration
Parent terms: is a nervous system cancer; is a peripheral nervous system disease; is a Nervous System Neoplasms
Child terms with annotated genes: autonomic nervous system neoplasm (37); cranial nerve malignant neoplasm (2); peripheral nerve sheath neoplasm (16); Nerve Sheath Neoplasms (34)
